# GOMF_LIPOTEICHOIC_ACID_BINDING

Organism: Mus musculus
Source: MSigDB 2026.2.Mm, GO molecular function

lipoteichoic acid binding

Members (7):
- Trem2 (triggering receptor expressed on myeloid cells 2)
- Cd14 (CD14 antigen)
- Nlrp6 (NLR family, pyrin domain containing 6)
- Cd6 (CD6 antigen)
- Lbp (lipopolysaccharide binding protein)
- Dmbt1 (deleted in malignant brain tumors 1)
- Tlr2 (toll-like receptor 2)

Exact source: GO:0070891
